Organism: Mus musculus
Source: Gene Ontology annotations
Aspect: biological process
Evidence codes: IMP mutant phenotype

Genes annotated directly (2):
- Celsr1 (cadherin, EGF LAG seven-pass G-type receptor 1): acts upstream of or within, IMP PMID:20223754
- Vangl2 (VANGL planar cell polarity 2): acts upstream of or within, IMP PMID:20223754

GO term: orthogonal dichotomous subdivision of terminal units involved in lung branching morphogenesis
The process in which a lung bud bifurcates perpendicular to the plane of the previous bud.
Identifier: GO:0060488
Synonyms: perpendicular dichotomous subdivision of terminal units involved in lung branching morphogenesis
Parent terms: is a dichotomous subdivision of terminal units involved in lung branching
